Organism: Canis lupus familiaris
Source: Gene Ontology annotations
Aspect: biological process
Evidence codes: IBA biological aspect of ancestor; IEA electronic annotation

Genes annotated directly (1):
- EPAS1 (endothelial PAS domain protein 1): involved in, IBA

Genes annotated directly: involved in, IEA (7):
- NPPC (natriuretic peptide C)
- DLL4 (delta like canonical Notch ligand 4)
- NPR2 (natriuretic peptide receptor 2)
- BMPR2 (bone morphogenetic protein receptor type 2)
- EDNRA (endothelin receptor type A)
- CCR2 (C-C motif chemokine receptor 2)
- HSF4 (heat shock transcription factor 4)

GO term: blood vessel remodeling
The reorganization or renovation of existing blood vessels.
Identifier: GO:0001974
Synonyms: blood vessel remodelling
Parent terms: is a tissue remodeling
